Organism: Rattus norvegicus
Source: miEAA, GO Annotations indirect mature

microRNAs (1):
- rno-miR-181a-5p

microRNA set: UV protection (GO:0009650)
